Gene list: mtch2
Organism: Homo sapiens
Source: Harmonizome dataset GeneRIF Biological Term Annotations
Set type: biological term
Association: gene-biological term associations from literature-supported statements describing functions of genes
Measurement: association by literature curation
mitochondrial carrier 2.  (NCBI Entrez Gene Database, 23788)

Genes (8):
TMEM18 BAX BDNF BID SH2B1 MAF MTCH2 NEGR1
